UK Biobank GWAS v1
Organism: Homo sapiens
Source: Enrichr
Each entry lists genes mapped to variants associated with a trait.

Childhood asthma (age<16) ASTHMA CHILD: HLA-DQB1, LHFPL3, HLA-B, GATA3
Chron's disease NAS CHRONNAS: SFRP5, EPHA5, TSBP1, MATN1, NOD2, CDKAL1, PITPNC1
Chronic bronchitis/emphysema in father 20107 6: IREB2, DLG2, SERPINA1, CHRNA3, HHIP
Chronic bronchitis/emphysema in mother 20110 6: HYKK, CHRNA5, SLITRK5, OBI1, RNF113A
Cooked vegetable intake 1289: TNXB, PHF2, TMEM182, RPP21, GFRA1, BMAL1
Crisp intake 102460: PCGF3, MC4R, LRMDA, PARD3B
Current alcohol drinker 20117 2: TTC6, ADH1B, GP2, FAM53B, IPCEF1, ADGRL3
Currently smoke manufactured cigarettes 3446 1: PTPRD, GMDS, SYF2, ACOT7
Decaffeinated coffee 100360: DUSP6, CYP2C9, COXFA4, TBC1D12, NUP160
Demyelenating diseases of the central nervous system G6 DEMYEL: GRM3, HLA-DRB5, TNXB, WHR1, HLA-A, MICA, MICB
Depression diagnosed by a professional 20544 11: NKAPL, MARCKS, OR14J1, TRIM27, HLA-A, IGFBP7, TMEM106B
Diabetes related eye disease 6148 1: PRRT1, TCF7L2, HLA-DQB1, HLA-B, PRRC2A, IER3
Diabetic ketoacidosis DM KETOACIDOSIS: PRRT1, COL25A1, TNXB, HLA-DQB1, INS, MICA
Diseases of appendix K11 APPENDIX: WWOX, MYL3, LARGE1, PITX2, FDFT1
Diseases of the blood and blood-forming organs and certain disorders involving the immune mechanism III BLOOD IMMUN: LUZP2, TNXB, FEZ2, CYP21A2, HLA-DQB1, CNTN4, HLA-B, MICB
Diseases of the digestive system XI DIGESTIVE: SMAD3, EFEMP1, PPP1R3G, SH3BP4, PBX2, HLA-DQA2
Diseases of the ear and mastoid process VIII EAR MASTOID: PTPRD, ST3GAL6, URB2, CENPC
Diseases of the eye and adnexa VII EYE ADNEXA: SLC24A3, SOX2, CDKN2B, NUP35, IDE, TPCN2, HLA-DQA1
Diseases of the musculoskeletal system and connective tissue XIII MUSCULOSKELET: CLDN23, MSRA, OLFM4, TNKS, WNT7B, SLC39A8, GATA4, XKR6
Diseases of the skin and subcutaneous tissue XII SKIN SUBCUTAN: UQCC1, SCAND1, DCLK3, PLCD1, EXOG, TRPC4AP
Dorsalgia M13 DORSALGIA: ACTR3, SLC34A2, PCDH9, RPRD1B
Drinks instant coffee 1508 2: FTO, SOX2, NEGR1, REEP3, ARID3B, LRRN2
ECG heart rate 5983 raw: RABEP1, GJA1, KIAA1755, SLC35F1, CCDC141, MYH6, MYH11
ECG load 5984 raw: HLCS, TYRP1, PDZD2, SLITRK5, CYLC2
ECG phase time 5986 raw: WWOX, HLCS, GTF3C6, SLITRK5
Employment doing unpaid or voluntary work 6142 6: ANO1, GLRA2, CELF2, KLHL29, SPACA7
Ever depressed for a whole week 4598: ZNF165, COL25A1, CITED2, OR2H2
Ever had hysterectomy 3591: FAM167A, RAP2C, FSHB, ADRA1B
Ever sought or received professional help for mental distress 20499: SVIL, MAT2B, OR14J1, MINDY4B, TMEM106B
Ever taken cannabis 20453: NCR3, HLA-DRA, NRG3, AS3MT, MUC22, NT5C2
Ever used hormone-replacement therapy 2814: GTPBP1, TMEM150B, MCM8, EIF4EBP1
Ex-tobacco smoker 22506 113: CNNM2, IRS1, MYL2, NCAM1
Excluding work cycles 6162 4: SPECC1, LUZP2, CADM2, NPAS4, RIN1
Excluding work takes public transport 6162 3: NEGR1, SYPL1, TCF12, ZNF804A, FNIP2, OTC
Father still alive 1797: SERTAD4, ZNF484, APOE, CD3E
Felt hated by family member as a child 20487: CHST8, MYO5A, TAFA1, NCAM2
Felt irritable or had angry outbursts in past month 20494: APBB1IP, NPC2, SLC44A3
Filtered coffee intake 100270: RRM1, DLC1, PCDH7, CYP1A1, AHR, CBLL2, POU3F2
Fluid intelligence test pt3 4957: ZMYM2, ZNF251, NEGR1, ZMIZ2, TANK
Fluid intelligence test pt4 4968: HS3ST3B1, DOCK4, PACRG, ENPP1
